UMP kinase activity
Xenopus tropicalis, Gene Ontology annotations

Catalysis of the reaction: ATP + UMP = ADP + UDP.

Identifier: GO:0033862
Parent terms: is a nucleoside monophosphate kinase activity
Aspect: molecular function
Evidence codes: IBA biological aspect of ancestor; IEA electronic annotation

Genes annotated directly (2):
- ak9 (adenylate kinase 9): enables, IBA
- cmpk1 (cytidine monophosphate (UMP-CMP) kinase 1, cytosolic): enables, IEA; IBA
